Organism: Homo sapiens
Source: Enrichr library lncHUB lncRNA Co-Expression
Set type: genes whose expression correlates most with the named gene across public RNA-seq samples
Resource: https://amp.pharm.mssm.edu/lnchub/

Genes (100):
- ABCA3 (ATP binding cassette subfamily A member 3)
- ABCC4 (ATP binding cassette subfamily C member 4 (PEL blood group))
- ACP3 (acid phosphatase 3)
- ADRB1 (adrenoceptor beta 1)
- ALDH1A3 (aldehyde dehydrogenase 1 family member A3)
- ANO7 (anoctamin 7)
- ARFGAP3 (ARF GTPase activating protein 3)
- ARHGAP6 (Rho GTPase activating protein 6)
- ARHGEF26 (Rho guanine nucleotide exchange factor 26)
- ARHGEF38 (Rho guanine nucleotide exchange factor 38)
- ATP2C1 (ATPase secretory pathway Ca2+ transporting 1)
- BEND4 (BEN domain containing 4)
- C1orf116 (chromosome 1 open reading frame 116)
- C8orf34 (chromosome 8 open reading frame 34)
- CAMKK2 (calcium/calmodulin dependent protein kinase kinase 2)
- CHRM1 (cholinergic receptor muscarinic 1)
- CHRNA2 (cholinergic receptor nicotinic alpha 2 subunit)
- COLEC12 (collectin subfamily member 12)
- CPNE4 (copine 4)
- CREB3L4 (cAMP responsive element binding protein 3 like 4)
- DHRS7 (dehydrogenase/reductase 7)
- ENTPD5 (ectonucleoside triphosphate diphosphohydrolase 5)
- ERGIC1 (endoplasmic reticulum-golgi intermediate compartment 1)
- FAAH (fatty acid amide hydrolase)
- FAM174B (family with sequence similarity 174 member B)
- FAM3B (FAM3 metabolism regulating signaling molecule B)
- FOLH1 (folate hydrolase 1)
- GLB1L2 (galactosidase beta 1 like 2)
- GLB1L3 (galactosidase beta 1 like 3)
- GOLM1 (golgi membrane protein 1)
- GOLPH3 (golgi phosphoprotein 3)
- HOMER2 (homer scaffold protein 2)
- HOXB13 (homeobox B13)
- IFT57 (intraflagellar transport 57)
- IL1R1 (interleukin 1 receptor type 1)
- KLK3 (kallikrein related peptidase 3)
- KLK4 (kallikrein related peptidase 4)
- LAMP3 (lysosome associated membrane protein 3)
- MESP1 (mesoderm posterior bHLH transcription factor 1)
- MIA3 (MIA SH3 domain ER export factor 3)
- MON1B (MON1 vesicular trafficking associated B)
- MTARC1 (mitochondrial amidoxime reducing component 1)
- NAAA (N-acylethanolamine acid amidase)
- NANS (N-acetylneuraminate synthase)
- NEDD4L (NEDD4 like E3 ubiquitin protein ligase)
- NKX3-1 (NK3 homeobox 1)
- NWD1 (NACHT and WD repeat domain containing 1)
- OR51E2 (olfactory receptor family 51 subfamily E member 2)
- PABPC1L2A (poly(A) binding protein cytoplasmic 1 like 2A)
- PABPC1L2B (poly(A) binding protein cytoplasmic 1 like 2B)
- PDE9A (phosphodiesterase 9A)
- PDLIM5 (PDZ and LIM domain 5)
- PGM3 (phosphoglucomutase 3)
- PMEPA1 (prostate transmembrane protein, androgen induced 1)
- PNPLA7 (patatin like domain 7, lysophospholipase)
- POTEH (POTE ankyrin domain family member H)
- PPP3CA (protein phosphatase 3 catalytic subunit alpha)
- PRAC1 (PRAC1 small nuclear protein)
- PRAC2 (PRAC2 small nuclear protein)
- RAB3B (RAB3B, member RAS oncogene family)
- RCAN3 (regulator of calcineurin 3)
- RDH11 (retinol dehydrogenase 11)
- RNF41 (ring finger protein 41)
- RWDD2A (RWD domain containing 2A)
- SEC22C (SEC22 homolog C, vesicle trafficking protein)
- SERP1 (stress associated endoplasmic reticulum protein 1)
- SFTPA1 (surfactant protein A1)
- SFTPA2 (surfactant protein A2)
- SFTPB (surfactant protein B)
- SFTPD (surfactant protein D)
- SLC2A12 (solute carrier family 2 member 12)
- SLC30A4 (solute carrier family 30 member 4)
- SLC44A4 (solute carrier family 44 member 4)
- SLC45A3 (solute carrier family 45 member 3)
- SMS (spermine synthase)
- SPDEF (SAM pointed domain containing ETS transcription factor)
- SPON2 (spondin 2)
- STEAP1 (STEAP family member 1)
- STEAP2 (STEAP2 metalloreductase)
- STEAP4 (STEAP4 metalloreductase)
- STX19 (syntaxin 19)
- TBPL1 (TATA-box binding protein like 1)
- TMEFF2 (transmembrane protein with EGF like and two follistatin like domains 2)
- TMEM125 (transmembrane protein 125)
- TMEM87A (transmembrane protein 87A)
- TMPRSS2 (transmembrane serine protease 2)
- TMSB15A (thymosin beta 15A)
- TRIM36 (tripartite motif containing 36)
- TRIM68 (tripartite motif containing 68)
- TRPM4 (transient receptor potential cation channel subfamily M member 4)
- TRPM8 (transient receptor potential cation channel subfamily M member 8)
- TRPV6 (transient receptor potential cation channel subfamily V member 6)
- TSPAN1 (tetraspanin 1)
- TXNDC16 (thioredoxin domain containing 16)
- UNC13B (unc-13 homolog B)
- VIPR1 (vasoactive intestinal peptide receptor 1)
- YIPF1 (Yip1 domain family member 1)
- ZNF350 (zinc finger protein 350)
- ZNF613 (zinc finger protein 613)
- ZNF761 (zinc finger protein 761)

Gene list: C8orf34-AS1
